Organism: Danio rerio
Source: ZFIN single-gene phenotypes, by affected structure or process
Aspect: zebrafish anatomy

Genes whose perturbation gives this phenotype (2):
- brpf1 (bromodomain and PHD finger containing, 1): (aplastic) brpf1<t25114/t25114> ZDB-PUB-080515-4; (aplastic) WT + MO1-brpf1 ZDB-PUB-080515-4; (aplastic) brpf1<t20002/t20002> ZDB-PUB-080515-4; 1 more
- fgfr3 (fibroblast growth factor receptor 3): (poorly ossified) fgfr3<zf3388/zf3388> (AB) ZDB-PUB-200710-20; (poorly ossified) fgfr3<zf3389/zf3389> (AB) ZDB-PUB-200710-20

Phenotype: hypobranchial bone
Hypobranchials are the most medial of the bilaterally paired elements of the gill arches. Hypobranchial ossifications 1-3 (of 4) develop in the small hypobranchial cartilages that lie between the medial tips of the ceratobranchials and copula 2. The hypobranchials articulate anteromedially with the basibranchials.
Identifier: ZFA:0000363
Synonyms: hypobranchial bones
Parent terms: is a endochondral bone; part of pharyngeal arch 3-7 skeleton
